mRNA transcription by RNA polymerase II
Danio rerio, FishEnrichr library Phenotype GeneRIF

Set type: genes linked to the term through PubMed papers that mention both

Genes (10):
- elocb (elongin C paralog b)
- esr2b (estrogen receptor 2b)
- her1 (hairy-related 1)
- znf143b (zinc finger protein 143b)
- ca15b (carbonic anhydrase 15b)
- slc7a6os (solute carrier family 7 member 6 opposite strand)
- esr1 (estrogen receptor 1)
- tbp (TATA box binding protein)
- 192346
- her7 (hairy and enhancer of split related-7)
